Synthesis, secretion, and inactivation of Glucose-dependent Insulinotropic Polypeptide (GIP)
Rattus norvegicus, Reactome, Enrichment Map gene sets

Identifier: 10185473
Note: members projected from human orthologs

Genes (4):
Dpp4, Ffar1, Gip, Gpr119
